# RPH1 (Rph1p)

Organism: Saccharomyces cerevisiae
Source: TFLink, small-scale evidence

Targets (22):
- STP4 (Stp4p): chromatin immunoprecipitation assay,quantitative reverse transcription pcr [Yeastract]; PMID 24170807, 28334815
- PHR1 (deoxyribodipyrimidine photo-lyase PHR1): chromatin immunoprecipitation assay,quantitative reverse transcription pcr,tag visualisation by enzyme assay [Yeastract]; PMID 23985319, 10523651, 24170807, 28334815, 21296759
- UGA2 (succinate-semialdehyde dehydrogenase (NAD(P)(+))): array technology/partial DNA sequence identification by hybridization,quantitative reverse transcription pcr [Yeastract]; PMID 23985319, 20385592, 24170807
- ATG7 (Atg7p): array technology/partial DNA sequence identification by hybridization,quantitative reverse transcription pcr,reverse transcription pcr [Yeastract]; PMID 23985319, 25660547, 20385592, 26649943, 28154131, 24170807
- AMS1 (alpha-mannosidase): quantitative reverse transcription pcr [Yeastract]; PMID 23985319, 24170807
- RNR2 (ribonucleotide-diphosphate reductase subunit RNR2): chromatin immunoprecipitation assay,quantitative reverse transcription pcr [Yeastract]; PMID 24170807, 28334815
- HSP26 (chaperone protein HSP26): quantitative reverse transcription pcr [Yeastract]; PMID 23985319, 24170807
- PAH1 (phosphatidate phosphatase PAH1): tag visualisation by enzyme assay [Yeastract]; PMID 24170807, 24196957
- RPH1 (Rph1p): western blot [Yeastract]; PMID 28154131, 24170807
- RPA135 (DNA-directed RNA polymerase I core subunit RPA135): reverse transcription pcr [Yeastract]; PMID 25421713, 24170807
- DPP1 (bifunctional diacylglycerol diphosphate phosphatase/phosphatidate phosphatase): tag visualisation by enzyme assay [Yeastract]; PMID 12799368, 24170807
- CTT1 (catalase T): quantitative reverse transcription pcr [Yeastract]; PMID 23985319, 24170807
- DUN1 (serine/threonine protein kinase DUN1): quantitative reverse transcription pcr [Yeastract]; PMID 24170807, 28334815
- ATG1 (serine/threonine protein kinase ATG1): quantitative reverse transcription pcr [Yeastract]; PMID 25660547, 24170807
- UGX2 (Ugx2p): quantitative reverse transcription pcr [Yeastract]; PMID 23985319, 24170807
- MAG1 (DNA-3-methyladenine glycosylase II): array technology/partial DNA sequence identification by hybridization,quantitative reverse transcription pcr [Yeastract]; PMID 20385592, 24170807, 28334815
- ATG29 (Atg29p): quantitative reverse transcription pcr,reverse transcription pcr [Yeastract]; PMID 28154131, 25660547, 24170807, 26649943
- ATG32 (mitophagy protein ATG32): quantitative reverse transcription pcr [Yeastract]; PMID 25660547, 24170807
- GTT1 (bifunctional glutathione transferase/peroxidase): quantitative reverse transcription pcr [Yeastract]; PMID 23985319, 24170807
- ATG9 (autophagy protein ATG9): quantitative reverse transcription pcr [Yeastract]; PMID 28154131, 25660547, 24170807
- ATG8 (ubiquitin-like protein ATG8): quantitative reverse transcription pcr,reverse transcription pcr,western blot [Yeastract]; PMID 28154131, 25660547, 24170807, 26649943
- ATG14 (Atg14p): array technology/partial DNA sequence identification by hybridization,quantitative reverse transcription pcr [Yeastract]; PMID 23985319, 28154131, 25660547, 24170807
